GO term: gonad development
Species: Mus musculus
Database: Gene Ontology annotations
Description: The process whose specific outcome is the progression of the gonad over time, from its formation to the mature structure. The gonad is an animal organ that produces gametes; in some species it also produces hormones.
Identifier: GO:0008406
Synonyms: gonadogenesis
Parent terms: is a animal organ development; is a reproductive structure development; part of development of primary sexual characteristics
Child terms with annotated genes: male gonad development (171); female gonad development (129); gonad morphogenesis (3)
Aspect: biological process
Evidence codes: IBA biological aspect of ancestor; IEA electronic annotation; IEP expression pattern; IGI genetic interaction; IMP mutant phenotype; ISO sequence orthology; NAS non-traceable author statement

Genes annotated directly (16):
- Bcl2l2 (BCL2-like 2): involved in, IEA
- Kdr (kinase insert domain protein receptor): involved in, IEA
- Six3 (sine oculis-related homeobox 3): acts upstream of or within, IGI with Hesx1 (has input Hesx1) PMID:18775421
- Amh (anti-Mullerian hormone): involved in, IEA; IBA
- Wt1 (WT1 transcription factor): involved in, IMP PMID:8395349
- Serpinb6a (serine (or cysteine) peptidase inhibitor, clade B, member 6a): involved in, NAS PMID:16175637
- Nanog (Nanog homeobox): involved in, IEP PMID:15108323
- Hesx1 (homeobox gene expressed in ES cells): acts upstream of or within, IGI with Six3 (has input Six3) PMID:18775421
- Osr1 (odd-skipped related transcription factor 1): acts upstream of or within, IMP (results in development of stomach pyloric region muscularis) PMID:16223478
- Nr0b1 (nuclear receptor subfamily 0, group B, member 1): involved in, IEA; ISO
- Rdh10 (retinol dehydrogenase 10 (all-trans)): acts upstream of or within, IMP (results in development of gonad) PMID:17473173
- Wdr19 (WD repeat domain 19): acts upstream of or within, IMP (occurs in ovary) PMID:25224227; IMP (occurs in testis) PMID:25224227
- Irx5 (Iroquois homeobox 5): involved in, IEA; ISO
- Kit (Kit proto-oncogene receptor tyrosine kinase): involved in, IEA
- Cga (glycoprotein hormones, alpha subunit): acts upstream of or within, IMP (results in development of gonad) PMID:12114718
- Fgf8 (fibroblast growth factor 8): involved in, IEA; ISO

Further genes annotated to more specific terms (260):
Abcb1a, Abcb1b, Abcg2, Ace, Acvr2a, Adam18, Adam1a, Adam1b, Adam2, Adam20, Adam21, Adam24, Adam25, Adam26a, Adam26b, Adam29, Adam3, Adam32, Adam34l, Adam39, Adam5, Adam6b, Adamts1, Adcyap1, Adgrg1,
Adrm1, Afp, Ago4, Agt, Ahr, Ahsg, Akap8, Akap9, Amhr2, Angpt1, Ar, Arid4a, Arid4b, Arid5b, Arrb1, Arrb2, Aspm, Atm, Atn1, Atrx, Axdnd1, Bax, Bcas2, Bcl2, Bcl2l1,
Bcl2l11, Bik, Bmp4, Bmpr1b, Bok, Brca2, Brip1, Casp2, Casp3, Cbl, Ccdc182, Ccnd1, Ccno, Cd2ap, Cebpb, Cited2, Col9a3, Crkl, Csmd1, Cst3, Ctnna1, Ctsl, Cyp19a1, Dhh, Dmc1,
Dmrt1, Dmrta1, Dnaaf11, Dnaaf3, Edn2, Eif2b2, Eif2b4, Eif2b5, Eif2s2, Ercc1, Ereg, Ermp1, Esr1, Esr2, Fanca, Fancb, Fance, Fancf, Fancg, Fer, Fgf7, Fgf9, Flna, Fndc3a, Foxc1,
Foxl2, Foxo3, Fshb, Fshr, Fst, Fzd4, Gas2, Gata1, Gata3, Gata4, Gata6, Gfra1, Gja1, Gm17266, Gmnc, Gpr149, Grk2, Hmga2, Hmgb2, Hoxa10, Hoxa11, Hoxa9, Hsd17b4, Hyal3, Icam1,
Idh1, Immp2l, Ing2, Inha, Inhba, Inhbb, Insl3, Insl6, Insr, Itgav, Jmjd1c, Kdm5a, Kif18a, Kitl, Klhl10, Lep, Lfng, Lhb, Lhcgr, Lhx8, Lhx9, Lrp2, Lsm14b, Mamld1, Map7,
Mcidas, Mettl13, Mmp14, Mmp19, Mmp2, Msh2, Msh4, Myh9, Ncoa1, Nefh, Nhlh2, Nkx2-1, Nkx3-1, Nobox, Nos3, Notch1, Nppc, Npr2, Nr2f2, Nr3c1, Nr5a1, Nr5a2, Nrip1, Ntrk1, Nup107,
Nup210l, Nupr1, Oas1d, Odad3, Patz1, Pcyt1b, Pde4d, Pdgfra, Pgr, Phb1, Pla2g4a, Plekha1, Prdx4, Prps1, Ptprn, Ptx3, Qsox2, Rab13, Rad21l, Rara, Rbp4, Rec8, Ren1, Rhobtb3, Rnase10,
Rxfp2, Safb2, Scaper, Schip1, Scx, Serpine1, Sf1, Sfrp1, Sfrp2, Sgms1, Sgpl1, Sirt1, Six4, Slit2, Slit3, Smad4, Sod1, Sohlh1, Sohlh2, Sox3, Sox8, Sox9, Spata2, Spink2, Spo11,
Sprr2d, Src, Srd5a1, Srd5a2, Sry, Star, Stat5a, Stat5b, Taf4, Tbc1d20, Tcf21, Tesc, Tex11, Tex19.1, Tex19.2, Tfap2c, Tgfb2, Tgfbr1, Tiparp, Tlr9, Tmf1, Tnfaip6, Trp63, Tsx, Ubb,
Ube3a, Vegfa, Vgf, Wdr48, Wnt2b, Wnt4, Wnt5a, Ybx3, Zfp830, Zfx
